Organism: Homo sapiens
Source: miEAA, miRBase Seed family mature

microRNAs (1):
hsa-miR-1247-3p

microRNA set: CCCGGGA
